Gene set: PMC7835526 F3
Species: Homo sapiens
Database: Enrichr library PFOCR Pathways 2023
Study: PMC7835526
Set type: genes read from a pathway figure of a published paper
Resource: https://pfocr.wikipathways.org/

Genes (14):
CCL5, IGF1, MSC, IGF2, SOX2, CXCR4, ERBB2, C2, HRG, MTOR, IL6R, GSC, NANOG, IGF1R
